Organism: Gallus gallus
Source: Gene Ontology annotations
Aspect: biological process
Evidence codes: IBA biological aspect of ancestor; IEA electronic annotation

Genes annotated directly (2):
- MYLK2 (myosin light chain kinase 2): involved in, IBA; IEA
- TCAP (titin-cap): involved in, IBA; IEA

Genes annotated directly: involved in, IEA (7):
A0A8V0ZUU8, ANKRD1, NKX2-5, NOTCH1, TBX20, ZFPM1, ZFPM2

Further genes annotated to more specific terms (21):
ISL1, RBPJ, HAND1, MYL2, BMP10, TGFB2, MYL3, S1PR1, MED1, BMPR1A, PKP2, NRG1, DSP, PROX1, NOG, POU4F1, LRP2, MYBPC3, TNNT2, DLL4, MYH7

GO term: cardiac muscle tissue morphogenesis
The process in which the anatomical structures of cardiac muscle tissue are generated and organized.
Identifier: GO:0055008
Synonyms: heart muscle morphogenesis
Parent terms: is a muscle tissue morphogenesis; part of heart morphogenesis; part of cardiac muscle tissue development
Child terms with annotated genes: cardiac muscle tissue growth involved in heart morphogenesis (1); atrial cardiac muscle tissue morphogenesis (4); ventricular cardiac muscle tissue morphogenesis (23)
